# negative regulation of endothelial cell chemotaxis

Organism: Homo sapiens
Source: miEAA, miRPathDB GO Biological process mature

microRNAs (3):
hsa-miR-27b-3p, hsa-miR-30a-3p, hsa-miR-410-3p
